Organism: Drosophila melanogaster
Source: Alliance of Genome Resources disease annotations
Evidence codes: IEA electronic annotation

Associated genes (1):
- kn (knot): implicated, CEA (Df(2R)BSC429|Mi{Trojan-GAL4.2}kn<MI15480-TG4.2>) PMID:28017372 | implicated via orthology, IEA based on EBF3 (Hsa)

Disease: hypotonia, ataxia, and delayed development syndrome
A syndrome that is characterized by congenital hypotonia, delayed psychomotor development, variable intellectual disability with speech delay, variable dysmorphic facial features, and ataxia, often associated with cerebellar hypoplasia and that has material basis in heterozygous mutation in the EBF3 gene on chromosome 10q26.
Identifier: DOID:0081176
Synonyms: EBF3-RELATED CONDITION; EBF3-RELATED DISORDER; HADDS
Parent terms: is a autosomal dominant disease; is a syndrome; is a Ataxia; is a Muscle Hypotonia; is a Developmental Disabilities
